Nfic (nuclear factor I/C)
Mus musculus, TransmiR v3, ChIP-seq

Level 1: binding at a predicted promoter (2):
- mmu-mir-6236
- mmu-mir-101c
